Organism: Homo sapiens
Source: DisGeNET, all sources
Class: Disease or Syndrome

Score 0.3 or more (3):
CRLF1 CLCF1 KLHL7

Score 0.1 to 0.3 (1):
- RAD9A (RAD9 checkpoint clamp component A)

Score below 0.1, mostly text-mined (2):
- CNTFR (ciliary neurotrophic factor receptor)
- LIFR (LIF receptor subunit alpha)

Disease: Crisponi syndrome
UMLS: C1832409
